GO term: microtubule plus end polymerase activity
Species: Homo sapiens
Database: Gene Ontology annotations
Description: Catalysis of the transfer of tubulin dimers to the plus end of a microtubule. The reaction is reversible depending on the availability of dimers.
Identifier: GO:0061863
Parent terms: is a transferase activity; is a catalytic activity, acting on a protein
Aspect: molecular function
Evidence codes: IBA biological aspect of ancestor; IEA electronic annotation

Genes annotated directly (1):
- CKAP5 (cytoskeleton associated protein 5): enables, IEA; IBA
